Organism: Drosophila melanogaster
Source: TFLink, small- and large-scale evidence (part 2 of 2)

Targets, continued:
Camta, kst, CG42404, CG14464, GlcAT-P, spen, Nthl1, CG9216, Polr2L, CG12054, Eph-RC, Argk2, Patj, Gnpat, Caf1-105-RA, osa, comt, flw, CG42810, Vps16B, CG31367-RA, CG7987, CG42238, CG32100, Pfk,
Dna2, esc, Gp93, Nelf-A, CG12849, Cpr62Ba, CG11456, SC35, Arfip, CG4238, CG14710, CG16903, CG13087-RA, EDTP, Pur-alpha, Alg13, ND-13A, RpS2, CG5880, wnd, Mvd, shtd, CG9436, tgo, CG12929-RA,
CG7730, Abl, CG17068, htt, btn-RA, drongo-RC, CG14321, Trxr1, Ets97D, Hph, CG34396, Khc-73, Myd88, ppk29, Mlh1, CG10903, jumu, Sc2-RA, mRpL28, RhoGAP19D, TTLL12, Eato, CG15375, Shawn, CG31149-RA,
Gabat, ND-B8, Sgt1, SH3PX1, CG34408, Pldn, Mbs-RA, CG14864, vig, trmt10a, ex, Sry-delta, CG8834, His2Av, Asator, Pits, CG11737, MED21, CG2852, CG4853, dmpd, Adsl, CG9380, Ubc6, Mgat4a,
Ras64B, regucalcin-RD, Fib, CG18278, CG17838-RF, rin, PMCA, Nap1, Six4-RB, cic, CG6891, Myo31DF, sti, CG8679, regucalcin, Chrac-16, CG13148, Syn2, CG8728, Agpat3, Maf1, Chmp1, RyR, baf, Hem,
Uba1, CkIIalpha-i3, aos, CG3788, Mkrn1, eIF5B-RB, syndapin, Sgs3, Past1-RB, Gr5a, CG32195, CG2790, Tre1, spoon, CG14408-RC, tna-RB, conv, Ten-a, CG6664, Tmep, Raf, msl-2, ND-B18, CG3862, gw,
Fer1HCH-RB, mRpL47, did, Aps, CG15160, CG6959, CG5339, Men, CG30122-RB, RpS8, Indy, CG7518, CG32782-RC, Zip89B, Tm1, wts, nrm, Grip75, Marf1, r2d2, CG31126, CG13334, l(3)82Fd-RB, Pvr-RF, Kdm3,
CG9577, RpL4, CG42813-RA, Scgalpha, toc, CG32263-RA, Sep4-RG, CG32473-RA, CG32017, l(3)04053, RpL41, Pms2, WDR79, Iswi, dpr18, CG10177, AP-2alpha, CG32280, Usp10, CG11474, raskol, CG15747, CG33679-RA, mtTFB1, CG3748,
bdg, CG3104, CG6654, CG10947, papi, CG32679, Ccdc56, CG31141, CG15533, mRpS6, CG5674, mars, ida-RA, Naus, coro, icln, Ipp, mTor, pre-mod(mdg4)-AD, eEF1alpha1, spas, Wsck, RagC-D, CG4565, Gef26-RC,
Prp8, CG42299, CG1571, CG3651, Gmppa, Fim, CG15744-RA, CG14292, B4, mldr, stai-RB, alphaSnap, Kif3C, ATPsynbeta, CG9240, eIF3k, CG4831, CG9030, Unc-76, Gbs-70E, HisRS, Obp99b, CG32264-RB, bun, CG11674,
l(2)k10201, NaPi-III, lark, chk, CG1418, LanA, Uba2, hay, Pex13, Rim2, Bcat, RpS12, Buffy, Inx2, Ssadh, rgr-RA, CG5276, l(2)05714, Srp19, tw, CG5989, CG6854, CG12728, CG11362, Aldh-III-RE,
Zip88E, alph, CG8046, Lnpk, CG15533-RA, CG11935, Gpdh1, BcDNA.LD23371, CG8389, bmm, fs(1)h, RpS3A, ChLD3, CG15456-RA, da, CG10854, rumi, CG18065-RA, SmE, CG7582, Creld, mib2, CG13293, CG3520, Dhc36C,
MAN1, Acsx2, CG4676, ABCD, Brd8, CG11247, CG7011, if, Taldo, Pink1, Ntmt, CG9663, gs, CG7565, vret, PIG-O, hoip, CG8915, dmt, Gale, VhaAC39-2, mfas-RJ, jigr1, wcy, Cdk9,
Hsp83, E(spl)mbeta-HLH, CG3698, Fitm, ATPsynB, CG1486, CG14253, fzy, lmgB, Nrt, p8, CG32536, Ets96B, obe, anne, CG3085, CG14102, CG31126-RA, CG6700, mia-RB, CG15308-RB, Snx3, Paris, CG10874, Glys,
sno, Gen, CCT4, Nup58, Hsp67Bc, Dd, CG17090-RA, CG3223, out, RpS14b, tank, fng, Usp12-46, dj-1beta, LBR, RfC38, ham, Actbeta, CG1998, Wnt5, cona, VhaM9.7-b, mts, CG45086, 128up,
Wdr62, vsg, Vha13, CG3860, CG3655, CG31123, mRpL35, CG34376, CG11138-RC, Oatp74D, TyrRS-m, ZnT86D, CG9988, S2P, ball, S, l(2)tid, Polr2H, Vps28, Atpalpha, galectin-RA, CG14696, mh, eg, Pvr,
I-2, l(3)82Fd-RG, CG6409, RfC3, Mob2, Lkb1, PpV, Herp, CG7600, CG14693, CG31211, Mink, CG14314, CG33017, Mmp1-RD, Reck, Vha68-2, ec, Mks1, CG5555, CycH-RA, Mnr, CG2747, Adck5, Pka-C3,
Asph, SNF4Agamma, CG14408, CG12567-RC, Moe, MESR3, Dab, numb, Nf-YB, CG10433, CG14650, Bruce, kibra, Cont, CG10026, CG9837, Tango9, Pka-C1, CG31637, RhoGAP18B, lost, CG33932, CG9921, CG7149, CG31689,
Set2, CG6420, CG5056, CG7227, CG32301, CG4822, fl(2)d, COX7AL2, TfIIEalpha, sel, Sara, Rala, Plod, l(1)G0320, meigo, CG13692, E23, CG30051-RC, pigeon, CG11454, CG15701, SecS, Golgin245, Aldh-III, kis-RC,
hbs, Tango11, RasGAP1, p24-1, CG1943, RhoGAP71E, frtz, CG11788, Ttc7, Prestin, HUWE1, BcDNA.LD22679, sgll, CG45101, CG13970-RA, eEF1beta, Pef, Sse, Rh5, ea, sl, CG2246, His3.3A, Spt-I, AMPdeam,
CG14339, CG31626-RB, Snm1, Pez, CG4630, mam, Sry-beta, Fit2, hebe, Vti1a, tex, CG3009, ND-13B, scf, BNIP3, HnRNP-K, Spc105R-RA, ens, Vha55, CG2258, Lpt, Tdrd3, CG31974, CG32856, ens-RA,
CG10731, Actn3, RpL28, Alp12, l(3)82Fd-RM, CG7168, Eb1-RF, His4:CG31611, bip2-RA, Nos, mRpL13, CG4174, Utx, RhoBTB, fs(1)N, HDAC1, CG17327, rig, CG31287-RA, Spt6, Cirl, CG14353-RA, CG32133-RA, CG13806, CG6428,
mnb, RhoU, Tailor, CG12991, E3, del, CG2003, CG18004-RA, Zif, InR, Sirup, CG30466-RA, CG14207, Rbpn-5, Ing3, hrm, Neb-cGP, BcDNA.GH02439, alc, l(3)82Fd-RQ, RpS17, CG3364, CenG1A, Wnk, Nep1,
CG14879, eIF3j, Rfx-RA, Oatp30B-RC, Bro, REG, CG7789, AlkB, tx, CG13177, Pep, Khc, CG2993, CG44325, 5PtaseI, CG11052, CG13912, SuUR, Reg-5, CG4360, Wee1, ScsbetaG, CG5080, ND-39, drpr,
CG8461, Rev1, GM130, Syx18, CG10646, Tsen34, shg, CG46385, Ptp10D, CG10353-RD, CG8149, Syx6, ave, CG6843, Mmp1-RC, Ythdf, CG33260-RC, RtcB, Tim17b1, Mettl2, CG32436, Osi8, MESR4, Cdep, CG13800-RA,
CG8026, COX6B, CLIP-190, Uros1, CG42381, Scsalpha1, CG14645, Nlp, CG32091, ome, r, CG14990, beta4GalT7, dor, CG31720-RA, CG17224, l(2)k05819, blot-RB, Fkbp14, uzip, Axn, Rrp5, Act42A, mew, Pvr-RA,
CG17343, mdcds_23070, Sucb-RA, Fuca, tws, Map60, ey, CG10286, Nup205, Fim-RC, ranshi, CG30414-RA, Or9a, Acsl, Socs16D-RA, Pk92B-RC, CG7879, CG18004, CG5805, Diap1, Teh1, SelR, rgr, CG13088-RA, Syx1A,
CG6001, Plekhm1, fwd, Np, CG13893, CG9626, Incenp, mRpL9, CG31064, kek1, CG4896, NFAT, CG1344, stc, CG6878, CG13344-RA, CG11050, CG3626, CG14200-RA, CG32313, Bin1, htk, CycH, Naa15-16, CG7029,
Usp47, Polr3A, udd, Papss-RD, CG13344, Rab4, CG8159, CG10249-RJ, Git, RpS10a, CG14805, stck, ecd, CG7110, lolal, sub, THADA, CG32176, Cpr, sra, Sik3, Usp1, CG43346, CG13896, CG1092,
l(2)k09022, Grip91, Rab32, Actn, mtSSB, CG17660, Setx, CG31619-RB, Prp3, CG32708-RA, Dus4, CG7707, CG11180-RA, CG8204, Rok, sicily, mbc-RA, RpS5a, Tpt, CG33260-RB, Inos, Arf1, Nf1, Pngl, Pld,
chn, CG12851, Cam, disco-r, RIOK2, pr, zpg, Nup37, CG14817, CG14629, CG4230, CG7920, Ae2, CG7341, Hml, SLIRP1, Cdc14, yem, Jra, CG8908, CG16849-RA, Btk, Cyp6a16, CG43322, CG15465,
sli, geminin, Abcd3, CG17249, Tmtc3, Upf1, Arc1, tko, CG8034, apt-RB, CG5390, p120ctn, drn, CG43886, Pfas, Spt20, CG8810, Taf4, agt, Myo61F, schlank, betaCOP, mms4, stai, CG11964,
CG8516, roq, Fsn, CG13762-RB, TER94, CG2211, CG7148, nod, rho-7, Ack-like, Ccdc114, pico, nclb, CG4332, CalpC, pst-RE, cv-2, Hipk, hbs-RB, CG8526, CG5149, CG17734, caly, RpS21, U3-55K,
CG15460-RC, Anp, eIF4E1, CG31279, CG11617, Pat1, Rabex-5, CG32705, Gbeta13F, CG2218, CG14292-RA, Atox1, TAF1B, CG3500, pre-mod(mdg4)-C, prominin-like, ACC, Top2, dgo, CG6310, Tg, CG12237, be, CG31751, Nacalpha,
Nedd8, cana, sqd, Fer2LCH, CG32473, Vps53, RpL24-like, Sulf1, Mcm7, pre-mod(mdg4)-AA, spri, Samuel, CG34132, IleRS, CG44242, Lrrk, Mfe2, Sirt4, CG40045-RA, Lsd-2, bonsai, Etf-QO, CG17841, Rpn2, CG5787,
stwl, CG2493, Gdap2, CG14646, nxf2, Wdr92, CG8093, alien, Frl, Fer3, cnn, poe, CG4598, mahj, Ppcs, Rsbp15, ArfGAP1, IFT52, IP3K1-RA, Usp2, Doa, CG31759-RC, Sf3a1, CG6418, CG11638,
whd, Psa-RC, PICK1, BOD1, Rop, CG13771, Pdi, car, CG31626, Oda, Vha14-1, CG10366, Try29F, Bre1, CG40451-RA, cdi, DUBAI, CG10738, chico, CG2225, vlc, tea, eIF3a, CG1896, Bruce-RA,
RpL37-1, CG3294, CG7369, dock, plexA-RB, Pcd, CG14545, Ino80, jagn, dve, AGO2, RpS15, CG1532, CG9469, Zaf1, bc10, Zdhhc8, pnt, Chd64, BRWD3, Sc2, Flacc, mtd, S6kII, RecQ4,
toc-RF, dgt1, CG42353, RecQ5-RB, Rsf1, Hex-A, mRpL2-RA, IntS8, hng2, snRNP-U1-C, HERC2, SRPK-RB, CG17646-RA, CG7950, RpL7-like, CG42680, Oatp30B, CG10355, RpL13A, Cyp6a9, CG17002, Itpr, CG3815, CG17338, Vha16-5,
CG9933, Chc, RabGGTb, sip2, DNAlig3, kipf, CG11983, CG8950, Dp, gudu, CG9150, Dyb, Tsp96F, Rrp42, PIG-M, CG34315, Snx27, Paip2, Nf-YA, CG10186-RA, 4E-T, Baldspot, mRpL4, Col4a1, Ask1,
wdn, Naa80, CG12818, Nsun5, CG14711, crim, NK7.1, AGO1, Rab30, tapas, Tif-IA, PhKgamma-RA, Caper, CG5214, CG7656, gro, ben, LysB, CG15432, CG6565, nuf, PAN2, CG30484, Nuf2, CG13560-RA,
RpL7, spi, pad, Lpin, wrm2, MTF-1, CG11279, P58IPK, CrebB, CG43736, kcc, mt:ATPase8, EMC2B, CG10011, Vha16-1, Trf4-1, RpL29, sick, Amph, Stoml2, mRpL55, CG31516, stg, c11.1, CG32708,
UQCR-6.4, fs(2)ltoPP43-RB, tant, mRpL48, CG11279-RA, CG5455, ZnT77C, Not1, snz, Abp1, bsd, f-cup, Ranbp21, FLASH, CG33515-RA, CG9328, CG11882, l(3)73Ah, mld, RYBP, CG14876, Zw, Dap160, mthl9, CG14657,
CG11198-RA, LSm7, pck-RC, CG32425, CG18262, Pez-RA, twr, CG7881, CG42663-RB, Smurf, RnrS, CG4884, Kdm2, Sur-8, Adk3, WASp, mxc-RA, CG4440, CG14252, Rm62, CG30289, Adf1, HIP, Rpn10, RpL12,
ci, Gk2, Ide, CG6230, wuho, CG7120, MYPT-75D, CG13192, ArgRS-m, ND-75, CG33632, Rae1, mRpS14, CG42445, CG11360, CG32521-RA, CG14223, Rnb, CG12541, CG10874-RB, Pcmt, CG13531, Diedel, Dhdds, Dolk,
RpL11, bcn92, Pym, Prx6005-RA, Roe1, Zip102B, RpS27, CG13631, TMEM216, MED25, TTLL4A, Lsm11, Nemp, Not1-RE, TMS1-RA, Rnf146, HP1D3csd, CG7744, CG32301-RC, pelo, CG30099, bs, Sin-RC, 14-3-3zeta, CG31075,
CG17689-RA, CG30156, Irc, wap, X11L, puml, mago, Nepl8, CG13776, Taf1, CG12065, RpS7, CG30122, Idh3b, Diap2, Snx17, rost, CG5541, Vps20-RA, crb, zip, CG8520, JhI-26, Rpp14a, AP-1gamma,
nom, CG30105, kek4, unc-5, Yip1d1, Mccc2, CG14893, aus, Vps37B, CG9300, lap, woc-RB, Cyp6a20, Dera, CG31063, CG15544, Lcp9, mfas-RO, aqz, hrg, rdgB, Msp300, CG11608, CG15308, Dip-B,
CG13088, CG42268, Mocs1, Dak1-RA, CG34352-RA, Socs36E, Dpit47, CG11779, Eph, bbc-RB, Gmap, Chi, Rs1, Sdc, Der-1, CG2921, Tbca, CG8788, Sfxn2, Rtnl1, MED6, CG10347, CG14929-RA, CG16711, CG9008,
hng1, CG14186, Sting, velo, CG2924, DCTN4-p62, Acyp2, GstO1, Daxx, lobo, CG15117-RC, Cadps, l(3)82Fd-RJ, CG43367, oys, ph-p, CG42613, GstT3, galectin, ken, CG12395, ana3, akirin, CG9175, CycB3,
wkd, cg, aralar1, CG3548, Karybeta3, zetaCOP-RA, CG32700, Jarid2, Rack1, CG30466, CG17883, Regnase-1, Sesn, Cdc6, pinta, Vps24, Tsp42Ee, LRP1, ebd1, CG32808, shot, CG6006, CG17127, SMC1, lama,
Tsp26A, CG2701, Taf9, Pgant4, arx, PheRS-m, CG4297, hdly, maf-S, Nxf3, CG3308, mus301, UbcE2H, Echs1, BcDNA.GH09358, CG16953, CG4984, Glyp, hiw, Rad1, CG42372, tub, CG11597-RA, PIG-Z, CG31898,
GstD1, CG32164-RA, ssp3, RpS28a, Eglp1, CG33995, Swip-1, CG6685, Galphaq, Pif1, Ccdc85, Rb97D, dco, RpL19, CG4282, superdeath, CG13501, shu, cyst, DNApol-epsilon, DNApol-epsilon-RA, PolA1, CG32264-RE, Nop56, CG12391, CG11779-RA, CG15443,
Rfx, Scm, CG8298, CG6788, CG34213-RA, CG12288-RA, Rab14, smp-30, CG4887, Tim22, CG1371, pit, pyd-RJ, Grip84, CG32221, Keap1, mRpS34, CG33493-RA, Ube4B, CG42245, IM18, CG13484, CG34359-RC, MESR4-RB, eas,
myo, eIF4E6, CG45085, nudE, Nse1, Adar, CG33080, CG9919, Drsl1, CG33017-RB, ema, p190, csw, Gem3, CG33155, CG14786-RA, CG32767, pxb, PIG-Wb, CG11523, CG7692, CG7974, Mrp4, Hrs, grk,
Ctps, Orc4, lute, kek5, trus, Roc2, G9a, CG17612-RA, roh, jb, CG11859-RA, CG6301, CG14696-RA, Cds, LpR2, Aats-val-RA, CG8003, Eglp4, tral, Nf-YC, Strip, sced, LRR, Nup35, Lerp,
ClC-c, CG4949, fabp, CG13630, Polr2K, Gyc76C, Eip63E, dnt, pkaap, PNKP, Socs16D, DnaJ-1, twe, CG42497, imd, RpL10Ab, Etfb, Eo, CG6479, nmdyn-D7, cass, wde, Eb1-RA, IP3K2, fs(1)Yb,
CG34308, alpha-Man-IIa, CG14036, borr, wake, Apt1, her, Scamp, p38b, dpr14, ATPsynC, itpl2, Fkbp39, HmgD, Rpn6, CG31287, Non1, REPTOR-BP, CG5664, CG6126, mnd-RE, Gprk2, xmas, mRpL45, CG32428,
RhoGAP93B, Snap24, Spn-RA, spel1, CG5026, Lsm12a, Plp, apolpp, mtsh, GCS2beta, CalpA, CG7747, Sws1, CG31041-RA, tHMG2, CG6592, FucT6, g, CG8089, Vti1b, Lerp-RA, CG30120, Tim9b, chif, heph,
DPCoAC, rgn, PolZ2, CASK, Ip6k, Ulp1, NUCB1, Fas2, Orc2, Ip259, CG11590, Sin3A, RpS25, CG13949, pita, CG13876-RA, CheA56a, Kdm4B, kermit, Nuak, CG42535, Hmbs, CG2310, Ilk, CG12236,
Tpc1, CG33494, janB, CG10863, fab1, CG42354, Pde11, Kebab, mRpL12, drongo, POLDIP2, CG17928, CG15456, CG34054, scramb1, wapl, CG13086, CG42271, CG32685-RC, Top1, Fim-RD, CG8132, mim, CG33116, me31B,
spin, yrt, CG3632, Dok, flfl, Pof, Ptip, CG7900, CG1677, IntS6, EMRE, CG1416, dlg1, mxc, oc, Vha100-2, CG8839, CG32264-RF, Vps2, betaTub60D, Rab2, hang, Egfr, l(3)82Fd-RN, NtR,
pcs, mmy, Chchd2, Acsx1R, CG32069, Pisd, Esyt2, shn, Ranbp16, vari-RB, Fas1, Kpc2, btn, CG8237, neb, BcDNA.GH04637, Sans, cyc, Mat1, CG11563, PDZ-GEF, TrxT, CG8036, CG8441, cher,
CG42526, Tbh, Dronc, Rdh1, l(2)k09848, sle, alpha-Man-Ia, gol, CG42238-RA, CG34213, CG9406, CG5180, MtnA, px, CG17127-RA, Hsp68, Vha44, inc, msl-1, ATPsynF, cmet, CG43844, pan, Phae1, MED10,
CG33493, CG15211, CG11885, Nin, Apl, Ssu72, SNRPG, Sec61beta, Blos2, CG11076, scyl, l(2)SH0834, mor, PRAS40, CG33047, ph-d-RB, itpl1, RpS5b, mt:ATPase6, CG4854, CG6316, pnut, Syb, Tmem18, comm2,
Dhx15, Pp1alpha-96A, CG18659-RA, Glyat, Tep2, Sec24AB, jet, katanin-60-RA, beta-Man, CG8446, Opbp, CG33695, RpL23A, Septin4, Pdk, PIG-Wa, CG12123, robo1, Prat, ftz-f1, CG13667-RB, Meics, Gem2, Pitslre, Cdc42,
HIP-R, robo2, rtv, Tti1, CG6833, CG44286, Spc105R, CG31650, Tmem214, CG15517, RpL18, NC2alpha-RA, Shmt, Rpp30, Cks30A, CG14312, fs(2)ltoPP43-RA, CG12075, Phf7, Sec22, ASPP, Sxl, CG16890, ics, shps,
sta, pic, CG7139, Nrg, CG32264, alt, CG7460, vas, mdu, IntS12, Rgl, pira, CG11110, CG2059, Polr2F, GatB, Jasper, Vha36-1, CG31220-RA, tmod, La2, milt, BORCS7, Stim, trbd,
sei, slx1, CG6845, MED30, yata, beat-Ia, CG11109, PhKgamma, CG1074, cyp33, NitFhit, CG44774, CG6236, CG15536, CG30022, CheB93b-RA, stx, CG7420, spd-2, hts, form3-RA, Eogt, CG14244, RpL13, Paics,
Syx17, CG10602, ast, AlaRS-m, CG14036-RA, DIP-epsilon, bnl, cerv, Cipc, mRpL38, CG9344, CG11777-RA, Hsc70-4, epsilonCOP, CG31705, CG15742-RC, CG12617, CG34310, CG7536, RpS9, Ubi-p63E, vkg-RA, CG4820, beta-PheRS, egl,
Elys, CG10209, sktl, trc, MCTS1, nonA, CG16833-RB, Cip4, Rph, bel, CG12772-RA, CG5823, lok, Appl, CG11756, CG14543, CG32808-RA, GramD1B, Sras, CG31928, Atx2, wgn, Tim10, RpS16, Zip48C,
CG18659, Mst36Fa-RA, CG42379, TfIIS, CG11608-RA, dally, CG14864-RA, CG9304, CG15717, CG8366, CG42536-RA, Pi4KIIIalpha, SmD3, CG13204, CG5653, Girdin, pug, CG31800, CG31064-RE, RpL31, Cbl, CG6028, Lrch, CPT2, mthl1,
Obp47b, Srg3, RecQ4-RA, Ocrl, CG6254, Cyp1, CG8112, Tbp, CG11699, CG18011, Acsl-RA, CG14341, T48, CG13770, ND-15, Orc3, CG10866, Pi3K92E, Shrm, BcDNA.GH03108, CG13084-RA, E(Pc), ranshi-RA, Sgf29, CG31388-RA,
bab2, CG1146, l(1)G0004, Patsas, Gycalpha99B, Alg1, CG4042, CG10462, CG9727, P5cr-2, waw, Herc4, RpS27A, CG33232-RA, CG5885, brv3, P5CDh1

Transcription factor: l(3)mbt (lethal (3) malignant brain tumor)
